LINOLEIC ACID
Homo sapiens, DGIdb

Targets (12):
- FFAR4 (free fatty acid receptor 4): agonist; GuideToPharmacology
- PPARG (peroxisome proliferator activated receptor gamma): agonist; GuideToPharmacology
- ALDH1A1 (aldehyde dehydrogenase 1 family member A1): DTC
- KCNB1 (potassium voltage-gated channel subfamily B member 1): activator, blocker; GuideToPharmacology
- HPGD (15-hydroxyprostaglandin dehydrogenase): DTC
- PPARA (peroxisome proliferator activated receptor alpha): DTC
- FFAR1 (free fatty acid receptor 1): agonist; DTC, GuideToPharmacology
- ALOX15 (arachidonate 15-lipoxygenase): DTC
- KCNK10 (potassium two pore domain channel subfamily K member 10): activator; GuideToPharmacology
- NFE2L2 (NFE2 like bZIP transcription factor 2): DTC
- TRPM8 (transient receptor potential cation channel subfamily M member 8): blocker; GuideToPharmacology
- HNF4A (hepatocyte nuclear factor 4 alpha): agonist; GuideToPharmacology
